Organism: Homo sapiens
Source: miEAA, NPInter mature

microRNAs (3):
hsa-miR-205-5p, hsa-miR-4284, hsa-miR-374a-3p

microRNA set: CDKN2AIPNL
